Organism: Danio rerio
Source: Alliance of Genome Resources curated wild-type expression
Aspect: zebrafish anatomy

Genes expressed here (34):
- cadm4 (cell adhesion molecule 4): (Adult, RNA in situ) PMID:18095341
- tac1 (tachykinin precursor 1): (Adult, RNA in situ) PMID:33763023
- pin1 (peptidylprolyl cis/trans isomerase, NIMA-interacting 1): (Adult, immunohistochemistry) PMID:28426725
- gdnfa (glial cell derived neurotrophic factor a): (Adult, immunohistochemistry) PMID:18072082
- hrh3 (histamine receptor H3): (Adult, RNA in situ) PMID:32743878
- ucp3 (uncoupling protein 3): (Adult, RNA in situ) PMID:21464954
- cadm2a (cell adhesion molecule 2a): (Adult, RNA in situ) PMID:18095341
- adra2a (adrenoceptor alpha 2A): (Adult, immunohistochemistry) PMID:18300261; (Adult, RNA in situ) PMID:17941721
- hcrtr2 (hypocretin receptor 2): (Adult, RNA in situ) PMID:17941721
- ldlra (low density lipoprotein receptor a): (Adult, RNA in situ) PMID:39551948
- maoa (monoamine oxidase a): (Adult, RNA in situ) PMID:16917825
- prok2 (prokineticin 2): (Adult, RNA in situ) PMID:20102264
- ldlrb (low density lipoprotein receptor b): (Adult, RNA in situ) PMID:39551948
- nos1 (nitric oxide synthase 1 (neuronal)): (Adult, RNA in situ) PMID:28951000
- pcdh17 (protocadherin 17): (Adult, RNA in situ) PMID:25612302
- htr1aa (5-hydroxytryptamine receptor 1A a): (Adult, RNA in situ) PMID:18839395
- tmtopsb (teleost multiple tissue opsin b): (Adult, RNA in situ) PMID:23776409
- cadm1b (cell adhesion molecule 1b): (Adult, RNA in situ) PMID:18095341
- tac3b (tachykinin precursor 3b): (Adult, RNA in situ) PMID:22430310
- gfap (glial fibrillary acidic protein): (Adult, immunohistochemistry) PMID:18300261
- kcnk10a (potassium two pore domain channel subfamily K member 10a): (Adult, RNA in situ) PMID:29074372
- rbfox1 (RNA binding fox-1 homolog 1): (Adult, RNA in situ) PMID:38374212
- pcsk9 (proprotein convertase subtilisin/kexin type 9): (Adult, RNA in situ) PMID:39551948
- cadm2b (cell adhesion molecule 2b): (Adult, RNA in situ) PMID:18095341
- valopb (vertebrate ancient long opsin b): (Adult, RNA in situ) PMID:23776409
- hcrt (hypocretin neuropeptide precursor): (Adult, RNA in situ) PMID:19966231
- cadm1a (cell adhesion molecule 1a): (Adult, RNA in situ) PMID:18095341
- creb1a (cAMP responsive element binding protein 1a): (Adult, immunohistochemistry) PMID:17531969
- id2a (inhibitor of DNA binding 2a): (Adult, RNA in situ) PMID:26107416
- pcdh19 (protocadherin 19): (Adult, RNA in situ) PMID:25612302
- htr1ab (5-hydroxytryptamine receptor 1A b): (Adult, RNA in situ) PMID:18839395
- htr1d (5-hydroxytryptamine receptor 1D): (Adult, RNA in situ) PMID:18839395
- cadm3 (cell adhesion molecule 3): (Adult, RNA in situ) PMID:18095341
- gad1b (glutamate decarboxylase 1b): (Adult, RNA in situ) PMID:17941721

Structure: central caudal thalamic nucleus
Diencephalic nucleus which is located in the caudal portion of the dorsal thalamus, ventral to the dorsal caudal thalamic nucleus.
Identifier: ZFA:0000182
Synonyms: central posterior thalamic nucleus; nucleus centralis posterior thalami
Parent terms: is a diencephalic nucleus; part of dorsal thalamus
